Organism: Homo sapiens
Source: GeneSigDB
Tissue: Stem Cell
Study organism: Human
Platform: Affymetrix human genome U133 (HG-U133A and HG-133B)
Source paper: PMID 15466190, TableS21

Genes (165):
DNMBP SLC16A6 BCAP29 CLCN3 CD74 BHLHE41 SUSD6 ABCB4 FAM3C NR2F1 TBC1D9 IL33 GTSE1 MRC2 GNG11 CD44 CAPZA2 FRMD4A PRAME IL1B IGFBP5 SLC38A1 VCAM1 HLA-C FEZ1
PXDN VEGFA AURKA SLC7A5 LIF FN1 TNFSF10 CXCL8 DAPL1 POLR1D MSMO1 HLA-B AP1S2 PPP1R15A SMIM14 CXXC5 TNFAIP6 PDGFC MXRA5 SOD2 STC1 RGS10 LUM COL1A1 MFGE8
PTX3 CHST15 SIK1 PDIA4 MRPS2 PAG1 TMEM200A TBCB EREG SLC39A14 ESM1 F2RL1 GPX3 CCDC77 SGCE CCN1 ISYNA1 MMP1 TCEAL7 HTRA1 CLIC3 S100A1 SYTL2 AJUBA BDKRB2
EIF3D TCIM FKBP9P1 EMP1 NETO2 SEC14L1 NAP1L1 TUSC3 CLGN CAV2 FAM114A1 SARAF CXCL1 PFKP IQGAP2 TFPI2 TMX4 TSC22D1 MDFIC TNFRSF11B HMGA2 IGFBP4 PON2 SACK1D RFTN1
ARHGAP29 BCHE TNC DIRAS3 CARD10 ICAM1 TRIB2 COL18A1 SLC30A9 AURKB ATP2B4 TM4SF1 BET1 SSPN STMN3 SEMA3C NPM1 ARMCX2 PDLIM5 RBP1 CD58 UGDH ADORA2B RAB27A CTNNB1
SNORD22 SPARC IGFBP7 TAF1D LGALS3 SH3GLB2 LAMA4 FOXM1 H2AZ2 FOXG1 PSAT1 SPCS3 C3 ANAPC1 SH3BGRL AKR1B1 TUBB6 SERPINE1 ABCB1 IER5 CFI BNIP3 CTHRC1 CYP1B1 TRIO
FOSL1 CDH13 MYC SEL1L3 PALLD ADGRL4 AGA PEG10 SCARB2 C1QTNF3 GJB2 COTL1 PDLIM3 AXL TMEM97

Signature: StemCell_Moreno04_205genes
Table S2: PP2A Independent Genes
